Organism: Caenorhabditis elegans
Source: WormEnrichr library GO Cellular Component GeneRIF
Set type: genes linked to the term through PubMed papers that mention both

Genes (13):
agef-1, arf-5, bgnt-1.1, cccp-1, crp-1, let-23, mig-14, mtm-6, mtm-9, rsd-3, tpst-1, unc-101, vps-29

Gene list: trans-Golgi network (GO:0005802)
